PD128522
Homo sapiens, Probes & Drugs

Targets (5):
- TNK2 (tyrosine kinase non receptor 2): biochemical pActivity 8.0; cellular pActivity 9.52
- TEK (TEK receptor tyrosine kinase): biochemical pActivity 6.7
- LCK (LCK proto-oncogene, Src family tyrosine kinase): biochemical pActivity 6.86
- JAK3 (Janus kinase 3): biochemical pActivity 8.19
- KDR (kinase insert domain receptor): biochemical pActivity 6.42
